GO term: histone H3K4me3 reader activity
Species: Canis lupus familiaris
Database: Gene Ontology annotations
Description: A histone reader that recognizes a histone H3 trimethylated at lysine 4.
Identifier: GO:0140002
Parent terms: is a histone H3 reader activity
Aspect: molecular function
Evidence codes: IBA biological aspect of ancestor; IEA electronic annotation

Genes annotated directly (3):
- A0A8I3PI22: enables, IBA
- LOC119868446 (spindlin-2): enables, IBA
- MORC4 (MORC family CW-type zinc finger 4): enables, IBA

Genes annotated directly: enables, IEA (10):
- CHD1 (chromodomain helicase DNA binding protein 1)
- CHD8 (chromodomain helicase DNA binding protein 8)
- KMT2E (lysine methyltransferase 2E (inactive))
- PHF1 (PHD finger protein 1)
- PHF2 (PHD finger protein 2)
- PYGO1 (pygopus family PHD finger 1)
- RAG2 (recombination activating 2)
- TAF3 (TATA-box binding protein associated factor 3)
- ZCWPW1 (zinc finger CW-type and PWWP domain containing 1)
- ZCWPW2 (zinc finger CW-type and PWWP domain containing 2)

Genes annotated directly: enables, IBA; IEA (6):
MORC3 SPIN1 ING1 ING2 ING5 ING3
